Organism: Mus musculus
Source: MSigDB 2026.2.Mm, Mammalian Phenotype Ontology

Members (9):
- Cacna1s (calcium channel, voltage-dependent, L type, alpha 1S subunit)
- Dlx6 (distal-less homeobox 6)
- Ednra (endothelin receptor type A)
- Gli2 (GLI-Kruppel family member GLI2)
- Prkra (protein kinase, interferon inducible double stranded RNA dependent activator)
- Rspo2 (R-spondin 2)
- Tgfb2 (transforming growth factor, beta 2)
- Trps1 (transcriptional repressor GATA binding 1)
- Zeb1 (zinc finger E-box binding homeobox 1)

Set: MP_SMALL_MANDIBULAR_CONDYLOID_PROCESS
reduced size of the round bump of bone and constricted neck portion that arises from the upper surface of the mandibular ramus (perpendicular portion) and articulates with the articular disk of the temporomandibular joint
Exact source: MP:0030258
